glycine N-methyltransferase activity
Macaca mulatta, Gene Ontology annotations

Catalysis of the reaction: S-adenosyl-L-methionine + glycine = S-adenosyl-L-homocysteine + sarcosine.

Identifier: GO:0017174
Parent terms: is a N-methyltransferase activity; is a S-adenosylmethionine-dependent methyltransferase activity
Aspect: molecular function
Evidence codes: IBA biological aspect of ancestor; IEA electronic annotation

Genes annotated directly (1):
- GNMT (glycine N-methyltransferase): enables, IEA; IBA
